biotinidase activity
Mus musculus, Gene Ontology annotations

Catalysis of the reaction: biotin amide + H2O = biotin + NH3.

Identifier: GO:0047708
Parent terms: is a hydrolase activity, acting on carbon-nitrogen (but not peptide) bonds, in linear amides
Aspect: molecular function
Evidence codes: IBA biological aspect of ancestor; IEA electronic annotation; IMP mutant phenotype; ISS sequence or structural similarity

Genes annotated directly (1):
- Btd (biotinidase): enables, IMP PMID:21051254; IMP (occurs in extracellular region) PMID:21051254; IEA; ISS; 1 more
